sperm morphology variant WBPhenotype:0000388
Caenorhabditis elegans, WormEnrichr library Phenotypes WormBase 2018

Set type: genes associated with a phenotype

Genes (21):
- fer-1 (C2 domain-containing protein;Sperm vesicle fusion protein fer-1)
- grl-17 (Ground-like domain-containing protein)
- mff-2 (Mitochondrial fission factor)
- F26E4.7 (FAS1 domain-containing protein)
- rrf-3 (RNA-directed RNA polymerase)
- rsp-2 (putative splicing factor, arginine/serine-rich 2)
- let-716 (rRNA biogenesis protein RRP5)
- clec-205 (C-type lectin domain-containing protein)
- mib-1 (RING-type domain-containing protein)
- eri-1 (3'-5' exonuclease eri-1)
- E03H4.8 (COPA/B second beta-propeller domain-containing protein)
- gtf-2H1 (BSD domain-containing protein)
- gpx-1 (Glutathione peroxidase 1)
- such-1 (Suppressor of spindle checkpoint defect 1)
- wdr-12 (Ribosome biogenesis protein WDR12 homolog)
- toe-1 (HEAT repeat-containing protein 1 homolog)
- C47E8.11 (uncharacterized protein)
- E02H1.1 (putative dimethyladenosine transferase)
- nath-10 (RNA cytidine acetyltransferase)
- rsp-1 (putative splicing factor, arginine/serine-rich 1)
- gasr-8 (uncharacterized protein)
